Organism: Homo sapiens
Source: Enrichr library BioPlex 2017
Set type: proteins that physically interact with the named protein or belong to its complex
Resource: http://bioplex.hms.harvard.edu/

Genes (19):
- ALKBH3 (alkB homolog 3, alpha-ketoglutarate dependent dioxygenase)
- CCDC51 (coiled-coil domain containing 51)
- CWF19L2 (CWF19 like cell cycle control factor 2)
- FAM217B (family with sequence similarity 217 member B)
- FBXL4 (F-box and leucine rich repeat protein 4)
- IL31RA (interleukin 31 receptor A)
- KEAP1 (kelch like ECH associated protein 1)
- KIAA1671 (KIAA1671)
- MRPL38 (mitochondrial ribosomal protein L38)
- NOSIP (nitric oxide synthase interacting protein)
- NOTCH3 (notch receptor 3)
- PEX14 (peroxisomal biogenesis factor 14)
- PEX5 (peroxisomal biogenesis factor 5)
- PYHIN1 (pyrin and HIN domain family member 1)
- RPN2 (ribophorin II)
- TBC1D22B (TBC1 domain family member 22B)
- TFAP4 (transcription factor AP-4)
- ZMAT4 (zinc finger matrin-type 4)
- ZWINT (ZW10 interacting kinetochore protein)

Set: NEU2
